Gene set: Motor Cortex-subclass-Layer 2-3 Glutamatergic Neuron, Intratelencephalon-Projecting
Species: Homo sapiens
Database: Enrichr library Azimuth 2023
Set type: marker genes of a cell type
Resource: https://azimuth.hubmapconsortium.org/

Genes (9):
CA10 CNTN5 CUX2 EPHA6 LAMA2 LINC01378 PDZD2 RASGRF2 TAFA1
